GO term: inhibin A complex
Species: Canis lupus familiaris
Database: Gene Ontology annotations
Description: Heterodimeric hormone composed of an inhibin alpha subunit complexed with an inhibin beta-A subunit.
Identifier: GO:0043512
Parent terms: is a inhibin complex
Aspect: cellular component
Evidence codes: IEA electronic annotation

Genes annotated directly (2):
- INHA (inhibin subunit alpha): part of, IEA
- INHBA (inhibin subunit beta A): part of, IEA
